# segment specification

Organism: Xenopus laevis
Source: Gene Ontology annotations
Aspect: biological process
Evidence codes: IEA electronic annotation

The process in which segments assume individual identities; exemplified in insects by the actions of the products of the homeotic genes.

Genes annotated directly (1):
- tigd5.L (tigger transposable element derived 5 L homeolog): acts upstream of or within, IEA

Further genes annotated to more specific terms (5):
hey1.S, irx1.L, irx1.S, irx3.L, wt1.S

Identifier: GO:0007379
Parent terms: is a pattern specification process; part of segmentation
Child terms with annotated genes: specification of nephron tubule identity (5)
